Set: GOBP_CERAMIDE_BIOSYNTHETIC_PROCESS
Species: Homo sapiens
Database: MSigDB 2026.2.Hs, GO biological process
Description: ceramide biosynthetic process
Exact source: GO:0046513

Members (66):
ASAH2, ELOVL1, ALOX12B, B4GALT6, ST8SIA2, ORMDL1, ST6GALNAC3, SGMS1, PLA2G6, ST8SIA4, PAQR4, SMPD1, CERS3, ASAH2B, B4GALT4, ST6GALNAC5, SPHK1, GBA1, MECR, B4GALT5, AGK, ORMDL3, DEGS1, SPTSSA, CERS4,
ST8SIA6, CLN8, SAMD8, CERS1, SPTLC2, SMPD4, B3GALT4, SGMS2, SPTLC1, TLCD3B, PNPLA1, CERS2, GAL3ST1, UGT8, SIRT3, ST6GALNAC4, SMPD2, CYP4F22, SPHK2, PRKCD, ORMDL2, SPTLC3, ST8SIA3, ST3GAL5, ASAH1,
ALOXE3, ENPP7, PRKAA1, ST3GAL2, FA2H, CERS5, ST6GALNAC6, B4GALNT1, ST3GAL3, SPTSSB, GLTP, ST3GAL1, DEGS2, CERS6, KDSR, UGCG
